KLHDC7A
Homo sapiens, miEAA, miRTarBase mature

microRNAs (4):
- hsa-miR-374b-3p
- hsa-miR-4524a-5p
- hsa-miR-4524b-5p
- hsa-miR-4662a-3p
